# OCIC4P

Organism: Homo sapiens
Source: Harmonizome dataset DepMap CRISPR Gene Dependency
Set type: cell line
Association: gene-cell line associations by sensitivity of cell line to gene knockdown
Measurement: relative cell proliferation

Clear Cell Ovarian Cancer cell line (Cancer Dependency Map)

Genes (158):
LYG1, SLC9A8, EIF4A2, PSD4, PHACTR4, SPOCK1, PODXL2, PITPNM3, GPR6, ZNF283, SLAMF8, EN1, ETHE1, CCDC74A, ADAMTS9, CCNE1, C19orf12, HDGF, DND1, LRRC75A, ZNF20, STARD13, LMAN2L, PCGF2, OR5AC2,
FKBP10, VWA3B, ZNF225, SPAG9, COA1, RHOT1, SIM1, IFIT2, PRICKLE2, CDH2, CPVL, CXXC5, STARD3, HKDC1, IFI30, TMEM107, FNDC8, MCTP1, APBB1IP, SHISA9, BBC3, NME1, ZFAND5, TBX19, SNX20,
IGSF23, HNF1B, SALL2, CORIN, RNF17, PLEKHF1, PLSCR3, PEMT, RABAC1, CTH, ZFR, TPSD1, PNMA8A, ZBTB43, UNC45B, INKA2, P4HA3, KRT84, DPF3, ANG, TPRG1L, SEZ6L, SOCS5, SNX11, TRIP10,
MAGIX, ZNF155, OR4K13, MPP3, CACNB1, PRR9, ZFYVE19, RSPH6A, CNTN3, OR8J1, ARL4D, CBLIF, SLC25A39, ITPKC, CGN, CCDC74B, TSHZ2, GNA14, DLK2, CFAP91, COL9A1, FAHD2A, NAB1, PAX8, CHRNB1,
ACSM1, NKX2-8, FAM162B, CNNM4, TNFSF12, PNMA8B, PYGO2, GAS2L2, MYCBPAP, DNAJB1, KRT25, NPR1, CDC42BPG, RPRML, LYRM9, ASTL, NECTIN4, PM20D1, NDRG1, ILDR1, MLLT6, KLF11, COPRS, PFKFB3, UPK3A,
ACSBG2, SUSD2, CFAP92, ROPN1B, KNOP1, TFDP2, SORT1, PLAAT4, SLC22A16, FAM81A, FIS1, PXDNL, ZCCHC7, SPACA3, CLUH, TMEM51, BCAR1, MITD1, OR5B21, ALDOC, ZNF233, FCRL3, TAF4, CCL1, OR8I2,
SP9, LIMD1, RIOX2, FSIP2, PSME1, PLEKHG2, TBKBP1, KLHL11

Link: https://depmap.org/portal/cell_line/ACH-001719
